# MHC class I receptor activity

Organism: Rattus norvegicus
Source: Gene Ontology annotations
Aspect: molecular function
Evidence codes: IEA electronic annotation; ISO sequence orthology

Combining with an MHC class I protein complex to initiate a change in cellular activity. Class I here refers to classical class I molecules.

Genes annotated directly (2):
- Mfsd6 (major facilitator superfamily domain containing 6): enables, IEA; ISO
- Cd160 (CD160 molecule): enables, IEA; ISO

Further genes annotated to more specific terms (9):
ENSRNOG00000069029 Klrd1 ENSRNOG00000067708 Lilrc2 Lilrb2 LOC134485274 Ctsh Pirb Lilrb3

Identifier: GO:0032393
Parent terms: is a transmembrane signaling receptor activity; is a immune receptor activity
Child terms with annotated genes: inhibitory MHC class I receptor activity (7); activating MHC class I receptor activity (3)
